microRNA set: Idiopathic dilated cardiomyopathy
Species: Homo sapiens
Database: miEAA, MNDR precursor

microRNAs (1):
hsa-mir-133b
